microRNA set: VPS72
Species: Homo sapiens
Database: miEAA, miRTarBase mature

microRNAs (14):
- hsa-miR-2053
- hsa-miR-2110
- hsa-miR-4271
- hsa-miR-4438
- hsa-miR-4450
- hsa-miR-4725-3p
- hsa-miR-4751
- hsa-miR-491-5p
- hsa-miR-615-3p
- hsa-miR-6716-5p
- hsa-miR-6780b-5p
- hsa-miR-6857-5p
- hsa-miR-7151-3p
- hsa-miR-92a-2-5p
